Organism: Escherichia coli K-12 MG1655
Source: iModulonDB, dataset precise815
Method: independent component analysis of an RNA expression compendium
Expression variance explained: 0.15%

Member genes:
- thrA (b0002): fused aspartate kinase/homoserine dehydrogenase 1 [Amino acid transport and metabolism]
- thrB (b0003): homoserine kinase [Nucleotide transport and metabolism]
- thrC (b0004): threonine synthase [Amino acid transport and metabolism]
- borD (b0557): DLP12 prophage; prophage lipoprotein BorD [Function unknown]
- ilvC (b3774): ketol-acid reductoisomerase (NADP(+)) [Amino acid transport and metabolism]

iModulon: thrA KO iModulon
Category: Amino Acid Metabolism
